Organism: Homo sapiens
Source: Harmonizome dataset Pathway Commons Protein-Protein Interactions
Set type: interacting protein
Association: protein-protein associations from low-throughput or high-throughput protein-protein interaction data
Measurement: association by data aggregation

Genes (312):
UBA1, CNOT11, ZNF354B, TPP1, IL16, BRWD1, DNAH8, DPM1, NUP98, EXOSC1, MUC3A, FAM117B, TMPRSS11A, PGD, ATP5PO, DDX51, H3-3A, SBNO2, KLF10, CACNA1G, CDV3, RPRD2, RBM39, ATM, ACACA,
HNRNPC, LGALS7B, AIFM2, CSF1, BICRA, PRG4, PTBP1, CFAP91, ZNF740, MYO1D, RIMS2, ARFGAP1, GEMIN5, PHF20, CLSTN1, ADNP, MRGBP, BAHCC1, DDX24, USP36, FERMT3, HSPB1, RPS16, ABCA1, H2AZ1,
CDC26, PDLIM4, MAP3K5, SMTN, PRR11, TUFM, TNS2, AP4B1, SGO2, RAG1, CDC42EP1, MCF2L2, TENM2, SMC6, LIMS1, NPTX2, ZNF541, AGK, HADHB, LBX2, FZR1, PSMD2, IGF2BP2, CEP55, BRD10,
CNTN5, NPC1L1, GABRR1, FANCM, CALCOCO2, CENPV, DENND3, ZNF586, ETV3, ETV6, PFDN2, ZC3H18, ZBTB40, ZNF703, MAP1A, AHNAK, TUBB6, FASTKD1, RUNX1, KIF12, KIF20B, MAP3K1, CALD1, POLG, RPS27L,
TNPO1, ACTC1, TPH1, MAGEB10, MATN4, FLNA, DDX47, DNAJB12, USP48, TRRAP, TRPM1, AJAP1, SDHA, MAP7D1, TNFRSF18, XKRX, CFL1, SDF4, PRRC2A, RBFOX2, FRMD6, DIRAS2, MIDEAS, KARS1, PPA2,
SNRPD2, SNX19, CROCC, MRTFA, AGPAT1, WIPF1, KMT2A, CTBP1, RRM1, CAVIN3, SH3RF1, OPHN1, ALPK3, LCN12, SUCLG1, DIP2B, PLA2G4A, SIPA1L3, PRKAR1B, UBTF, PCBP2, PPP2R3B, MYO18A, SHANK2, PDS5B,
H2AC4, ST6GALNAC6, NFIL3, ABCA9, NAV3, MAP3K7, HOXA10, PHF6, FZD10, MFHAS1, MAST4, CYP2U1, RRP1B, TMEM131L, ACACB, FAF2, ABRA, PKM, EP400, MYC, HCFC2, POP4, ATP5F1C, RUNX2, CHAF1B,
DENND6B, PDHA2, XYLT1, ANLN, ADAMTS20, MED12L, KALRN, CKAP4, CTR9, RPL26L1, ITGAL, KCNG3, SPATA31H1, TXN, RFX7, USP10, RAD50, ERBIN, AHNAK2, PALD1, CCM2L, AR, MAGI1, TRAK1, SLC25A10,
ABL1, ZC3H7B, SMYD4, UQCRFS1, LRP1B, SAMD9L, H2BC14, LGALS1, ARID5B, TDG, RPP30, FOXC2, EHHADH, SETX, OTUD4, ELFN1, SQOR, ZZEF1, BPTF, NAIP, SMARCA5, KIAA0319, FN1, NOMO2, UBA52,
MAX, NCOR2, NCOR1, DACT1, IL1B, MRPL14, RALGAPA1, LOX, PML, JUN, POLR3A, SUCLG2, TRAP1, TUBB3, PSMC1, RBFA, TBL2, GTF3C4, SACS, TNR, PADI2, MIB1, TEX2, RBM10, DUSP15,
OBSCN, PPIP5K2, ZFHX3, TUBA4A, MUC5AC, YAF2, QPCTL, SNRPF, CSMD2, RPS21, HOXB5, KANK2, SERPINH1, RAB11FIP5, HIRA, C4A, RPS2, SEC11C, SYNE1, DYNC1LI1, NRDC, ABCB1, LUZP1, TRABD2A, PREX2,
IMMT, GSK3B, ARID4B, INSM1, CLEC11A, MCM4, H1-1, CDK5RAP2, FRMPD4, ARG1, CPSF2, MTRF1, FOSL2, HK1, ZNF106, ERP44, MCTP2, EPC1, GPR158, TAF2, CBFB, ATP6V1D, PLEKHH1, CYBA, NPR1,
PLOD2, CNOT4, GFPT1, CEP170, PSMA3, WDFY3, ZBTB18, DHX58, PITX2, BUB1, DYNLRB1, HSD17B4

Gene set: SHE
Src homology 2 domain containing E.  (NCBI Entrez Gene Database, 126669)
Link: http://www.ncbi.nlm.nih.gov/gene/126669
